Organism: Homo sapiens
Source: DIANA-TarBase v9

Targets supported by HITS-CLIP (1040):
PSMC6, WDR43, ENSG00000289697, PHF20, C6orf62, NRXN1, DNAJA2, GRIA3, DOCK1, BIRC6, BAZ1B, MSI2, FAM199X, RAD54L2, TENM3, PBX2, FTO, DENND6A, UBE2O, RBM15, PDE7A, INO80, FBXW11, SET, BTRC,
DLST, TANC2, MAPK9, SEMA3E, UNC80, RAB6B, SPIRE1, ZNF664, DDX50, RYBP, AKAP10, RB1CC1, BDP1, EIF3J, TAF4B, TTBK2, ENSG00000287856, LIFR, NBEAL1, USP24, RHOQ, SNAI2, NUP43, NFASC, DST,
MGAT4C, CLCN3, CREBBP, ID2, FAXC, EZR, SNX14, TRPM7, TBX2, TCEA1, CDC27, IL1RAP, PIP4P2, C5orf24, ONECUT2, PPP1R14C, ACTN4, CYP26B1, GPR155, GATAD2B, SASH1, GMCL1, TPP2, ST8SIA3, HMGB1,
GNS, EML4, ZNF436, GPM6B, YWHAG, FEZ1, SIK2, COPB2, ADAM23, SRGAP2, ZNRF3, BTF3L4, TCEAL9, ZBTB37, CCAR1, ARIH1, EPB41L4B, ENSG00000269237, ARID2, WNT5A, KMT2D, IARS2, NR3C1, RAB6A, SLC17A5,
ARFGEF2, WDR47, HERC1, U2SURP, SON, GIT2, NCEH1, NUP133, TEX10, NAA16, MEF2C, SETX, PIP4P1, USP33, RAB2A, MAP4K5, DLGAP4, DVL2, LGR4, PDE1A, TRAM1, GOLPH3, TMED9, DDX23, GINM1,
SF3B1, MAPK8, PWP1, PRELID1, MYCBP, ENC1, KLHL11, DOCK7, PIM3, ARID4B, LRP1B, UTRN, ARHGAP39, TMTC2, CPSF6, SLMAP, PPP4R2, CLUH, ZNF644, PRKCA, ZW10, SLC1A2, LANCL3, ENSG00000283321, GPHN,
NR2F2, CCDC85A, NIPA2, ASXL2, PPP4R1, CD44, EIF1AY, LSM14A, CDCA7L, FCHO2, CCDC82, GARRE1, EREG, UBQLN2, MBLAC2, XPOT, TPBG, GDE1, TSPAN13, TNKS2, ZBTB8A, ARHGAP12, CBLN4, ZNF493, CTDSP2,
RNF152, CYFIP1, CNR1, FMNL2, AP1G1, CALM1, CLASP2, GPR34, DHX16, KCNQ5, WDR48, HACD3, CDKN2AIP, TRIO, CLSTN2, MMADHC, UPF2, ASAH1, MYT1L, CCNY, MAT2B, ST8SIA5, FOXP2, VCPIP1, PUM2,
HCFC2, PPAT, KCTD12, PCDH8, DHX36, NAP1L3, HIPK2, RNGTT, CDK13, ENSG00000290318, MAN1A2, IQSEC1, DACH2, S100PBP, CD36, RTN1, SYCP2, SMAD4, TIAM1, PALLD, SMARCAD1, GOLM2, CDK5R1, WWC1, ACTR3,
AEN, MARK1, ANKRD1, GMFB, ABHD2, TAX1BP1, HOOK3, DCAF6, KIF18A, ARFGEF1, ELL2, DPM1, ETV5, GATA3, PHLPP1, KIF11, ATP6AP1, HECW2, LAMTOR3, RAB11FIP2, LRRC55, SPTSSA, NOL11, MTMR2, ADGRV1,
CIRSR, POU3F3, RAMP1, COG5, GPR85, SFXN1, BDNF, SELENOK, BAZ2B, DNAJB5, PIAS1, YY1, MARK3, GREB1L, NEDD4, TMEM248, ZC3H14, ZBTB16, KLF4, ZMIZ1, HS6ST2, PNRC1, VWA8, E2F3, SLC8A1,
SAMHD1, FKBP5, PLPPR4, PFKFB3, ATAD5, AZI2, PHF6, CTTNBP2, MITF, TSC22D2, PPP4R3A, DTWD2, PDAP1, REPS2, ARK2C, BTBD7, KIAA1217, CCDC66, NRP1, SPRED1, CAND1, BRPF3, TMX3, ERBB4, CASD1,
PDS5B, DMXL2, KLHDC2, NDFIP1, HLTF, BMPR2, RBM14, DCAF12, CCT6A, HUS1, SLU7, ATRNL1, PSMD12, PPP1R12A, NAGK, RAB10, HIF1A, ST18, SAP30L, NEO1, SLC35A3, ZNF704, RPS6KC1, RIMS2, NDUFS1,
GNA13, PEX3, IREB2, STK38L, CRPPA, ADIPOR1, SPPL3, AUH, RALGAPB, STRN4, NRCAM, SPRY4, PEX5L, TAF4, FAM168A, ZMYM2, ST6GAL2, ZBED8, CDV3, IRX3, DUSP6, KGD4, CPSF7, SMARCA5, UVSSA,
SREK1IP1, ATP1A1, CSMD3, LRRTM4, LIMA1, IRF2BPL, USP9X, UBR2, TUG1, KBTBD2, ZFAND3, AKAP9, APBB2, ZDHHC21, REXO1, PPP2R5A, PSD3, RAB40B, ARL4A, HDIP1, CNOT7, PWWP3A, CCNI, DGKH, BCL2L11,
IRS1, PAFAH1B1, STAMBPL1, USF3, PMEPA1, MAPRE1, CNOT1, COL1A1, FUT9, RCC1, PLCB4, PCGF5, SS18, AMOTL2, TES, LONRF1, ARRDC3, PI4KA, WASL, CELF1, CLK1, PTPMT1, RIF1, GABRB3, KAT6B,
STX7, GPI, SLA, TRIB1, CLMP, HIBCH, CCNA2, ELMOD2, EIF4A1, SMURF2, CPD, MDM2, ASAP1, RNF217, WDFY3, HDGFL3, AHCYL2, NSD3, USP47, ELMOD1, CCNYL1, NDRG3, YIPF4, TMF1, PPP1CB,
KHSRP, ADAM22, IVNS1ABP, MAP3K1, ATXN1, ACVR1B, MTMR10, OPA1, IGFBPL1, NAMPT, SKI, SLC2A1, PIK3CA, RHOT1, BTBD10, OGA, ZBTB10, ZNF770, MED13L, SPATA13, ZFP91, GRHL1, CARMIL3, PCDH7, GABRA1,
CDH8, SHOC2, EPB41L1, CNTNAP5, ACBD6, TIA1, DCX, TBP, PTGFRN, XRN1, LBR, ACO2, IER5, POMK, SLC38A9, PGK1, MLLT6, EIF4E, BBS7, FOXK1, YTHDC2, POGLUT3, RAPGEF5, ARNT2, ASPM,
CNKSR2, CREBRF, B3GALT1, VEGFA, RNF145, MAP4K4, LMTK2, CLIC4, KPNA1, ZNF654, SULF2, GPCPD1, PSIP1, MAP2, GFRA1, QKI, EPHA4, ABCF2, MED14, BRD1, SORT1, GLRB, ZNRF2, SLAIN2, TUT4,
NT5C2, HSPA12A, KCTD16, OSBPL8, PIKFYVE, SIPA1L2, ABCE1, NUP153, NWD2, COL6A3, ATP2B2, LRRC1, ARGLU1, DOP1A, EIF5B, PHAF1, ETF1, MBNL2, RAB3B, SEMA5A, HOMER1, ARHGEF3, PITPNB, FOXN2, RPS6KA3,
JAG1, CTTNBP2NL, WDR5, MSL2, BTBD1, FZD3, LIMS1, TMSB10, PABIR2, ACTR2, H2AC11, SARS1, BLOC1S4, PPIP5K2, ABCA5, DENND2B, COL4A5, ZNF430, GNB4, PCNX4, DCLK2, ATP11A, SACM1L, CPEB3, DCHS2,
TRIP12, GLP1R, MTBP, RSPO2, EFEMP1, LATS1, VLDLR, TGFBR1, SGMS1, FUBP3, RANBP2, HNRNPA1, ARMCX1, ENSG00000283228, TAB3, ABCF2-H2BK1, TNPO2, CNOT6L, ERBIN, RLIM, PTPN4, TIMM21, ENSG00000258864, WDR35, EYA4,
HERPUD1, PLEKHG1, AP3S1, CDC50A, PDCD6IP, SMARCD1, BMP2K, HUWE1, AXIN2, PXK, SIX4, GNAO1, CDH6, DEK, GULP1, GGNBP2, MACF1, JAKMIP3, PDE1C, PRICKLE2, CTCF, MAPK1, ZNF106, LMLN, GTF2E1,
SHANK2, UBTD2, STXBP6, FOXJ3, HSPH1, BOD1L1, MYCN, MFHAS1, ROCK2, FUBP1, VPS13B, TAFA2, RFFL, TDG, UNC50, CISD2, SHPRH, RBFOX2, TADA1, CTNND1, ELOVL5, LZTS2, UBN2, ZFYVE21, MSRA,
DOCK3, ZC3HC1, ABI2, TBC1D4, SRPK2, ECPAS, ZDHHC13, PPM1K, SP2, CACYBP, IGFBP5, RBBP7, NHLRC3, BMPR1B, FAM133B, ID4, PSME4, ERC1, TULP3, USP28, POU6F1, MYLIP, GNB1, TM2D2, GOSR1,
ARNT, ARL5A, ACAP2, MAP2K4, NUP160, DAGLA, CHD9, PGRMC2, RAC1, CDK19, TRAM2, PNISR, FOSL2, AKAP11, GRIN2B, SMURF1, PLBD1, PAPOLG, ATM, BCL6, CACNB4, GNPTAB, AKAP6, KCNA3, NCOA2,
GPR137B, NTRK2, ADGRL4, NRIP1, NCALD, JAK2, DPY19L1, MPP2, IER2, NHLRC2, CKAP5, DUSP28, MAGI1, LRRC58, OGFRL1, PPIG, SPG11, INPP5F, COL14A1, APEH, STRBP, PIGM, CHL1, TET2, CADPS2,
CIDEA, TNS3, ACACA, SCRN1, SGK1, TMEM108, CEMIP, CAMTA1, SAR1A, CEP44, STIP1, MED12L, SPOCK3, GSPT1, BTG3, SLC35A5, FAM219A, KIF5C, ERN1, MCTP1, MAPKAPK5, TLCD4, RBL1, KIN, PTEN,
PRMT2, PAXBP1, ARHGAP11A, CWF19L2, CDH11, FOXG1, FBXO45, GRM7, MCMDC2, LY75-CD302, AGFG1, CHD1, NEK6, SCAF8, ATE1, RICTOR, VIRMA, TMEM170B, OTUD6B, MKLN1, LY75, FOXP1, NAV1, BPTF, COL12A1,
API5, ST6GALNAC3, MSH4, SEPTIN9, EPB41L2, LONRF2, DNAJC10, NAA15, UBE2V2, SYT16, CEP76, ZNF45, SETDB2, FNIP1, HIVEP1, LNPEP, ZBTB34, ZFHX4, TFPI, SLC30A4, ST8SIA4, SLC6A1, ETS2, CTNNAL1, HMGXB4,
ZSWIM6, RC3H1, USP34, TMEM168, TM9SF3, JUP, BLTP1, PHF20L1, THBS1, NUS1, MTX2, EXT1, CHD6, SLC35B3, TEX30, RGS17, ENSG00000284946, PPP3CB, GAD1, CFH, ZNF608, MBNL1, SMAP1, SOX11, ENSG00000266953,
CSDE1, CACNA2D1, MORF4L1, FUT8, ARMCX2, ABCD3, TRAPPC11, FBXL17, DDHD1, DNAJA1, EGR1, RPRD1A, PNN, GLCE, TBC1D22B, CCT4, RAB21, VDAC2, TMSB15A, SPAST, ADGRL3, ABCA1, MAP3K15, TOMM34, KLF6,
KDM7A, TRERF1, HAPSTR1, GTF3C3, BCLAF3, RGMB, RABGAP1, TNPO1, UVRAG, KCNC2, NUP155, DTL, SAMD4B, PAPOLA, ASH1L, GRPEL2, TOP2A, RNF24, USP9Y, RBM27, COL1A2, OXR1, ANKH, KTN1, STAU1,
LRRC4, KCNQ3, KDM6A, EPS8, USO1, PTPRT, MINDY3, MKNK2, MARCHF6, HYCC2, LACTB, TNFRSF21, IFT74, ENSG00000274944, WIZ, EHBP1, PPP1R9A, NEDD4L, ANK1, ZDHHC17, PPM1L, SYT14, ZC3H11A, RGS5, SCN1B,
SEC24A, EIF2AK3, ACTR10, EVI5, SRSF5, NEIL2, SLITRK2, OLFM1, GRB10, XIAP, NCOA1, ME1, LDLRAD4, CILK1, CDK6, LRRC40, KRAS, ATXN7L3B, PRUNE2, TMED7, PTAR1, PCYOX1, BICRAL, CPLANE1, PPP2R5C,
GRIN2A, ACP1, REV3L, TMEM67, RNF2, RBM39, ARHGAP29, DNAJB14, PRPS2, TMX2-CTNND1, TMEFF2, HMGCS1, NDUFAB1, INTS7, CPEB2, ZNF727, MRPL44, BCL2L2, CERS5, GLRX, HPCAL1, EEF2K, ITPK1, ITM2C, UBE2F,
TMEM33, BBS10, IFT81, MED23, SAMTOR, SLC9A6, MSL1, YPEL4, ATP6V1C1, ZNF154, ECT2, MYBL1, EGLN1, KLF5, THBD, MRE11, MET, HHIP, ARHGAP5, KIF21A, FNDC3B, MCM10, CTNNA3, ENSG00000258790, AUTS2,
TOGARAM1, GRM5, MTREX, AGPAT5, KIAA0232, AFF4, CTNND2, SEL1L, SLC25A4, UBE2N, GIGYF2, APPL1, SLC25A3, HMCN1, SRP72, PRKAA2, RARS1, PREX2, RELCH, PYGO1, ATF7IP, LIN7A, FAM114A2, PER3, NCBP3,
RPL37, ENSG00000266086, ELAVL1, CFAP47, CYBB, ENSG00000256500, TRIM33, PSMA6, GPR27, TMEM41B, TLE4, SPTLC1, CCDC93, GFPT1, PRRC2B, ETAA1, ZNHIT6, TBC1D10A, VKORC1L1, ME2, ISL1, ATG4C, CLASP1, SEPTIN2, MLLT10,
ARL6IP5, GDPD5, CUL1, CDYL2, SRSF8, STXBP5, GNAQ, SEC23IP, ALYREF, CCNL2, FEM1B, HBP1, SLC30A1, CHST2, TESMIN, PINK1, SKIL, MAP4K3, MAPK14, SMAD5, ELP1, CXXC5, FANCL, RFK, RBM26,
HNRNPA3, ZNF292, WDR36, TJP1, KIF1B, SPTLC2, ADNP, TRIM37, EFR3A, LRP6, ZNF736, EIF4A3, CBX5, EPC1, CNOT6

Targets supported by HITS-CLIP, PAR-CLIP (149):
- ARHGEF12 (Rho guanine nucleotide exchange factor 12)
- LCOR (ligand dependent nuclear receptor corepressor)
- XPO7 (exportin 7)
- LGALSL (galectin like)
- ZNF141 (zinc finger protein 141)
- UBE2C (ubiquitin conjugating enzyme E2 C)
- RBM5 (RNA binding motif protein 5)
- BRD4 (bromodomain containing 4)
- ZNF281 (zinc finger protein 281)
- POU2F1 (POU class 2 homeobox 1)
- PRKAA1 (protein kinase AMP-activated catalytic subunit alpha 1)
- TMPO (thymopoietin)
- SSR3 (signal sequence receptor subunit 3)
- NUCKS1 (nuclear casein kinase and cyclin dependent kinase substrate 1)
- R3HDM1 (R3H domain containing 1)
- DLG1 (discs large MAGUK scaffold protein 1)
- ELK4 (ETS transcription factor ELK4)
- GRSF1 (G-rich RNA sequence binding factor 1)
- ZBTB18 (zinc finger and BTB domain containing 18)
- PHACTR4 (phosphatase and actin regulator 4)
- AFF1 (ALF transcription elongation factor 1)
- TTN (titin)
- EDEM3 (ER degradation enhancing alpha-mannosidase like protein 3)
- ATXN1L (ataxin 1 like)
- DENND1B (DENN domain containing 1B)
- CNBP (CCHC-type zinc finger nucleic acid binding protein)
- CCNE2 (cyclin E2)
- SMNDC1 (survival motor neuron domain containing 1)
- RBM12 (RNA binding motif protein 12)
- PHC3 (polyhomeotic homolog 3)
- ARFGEF3 (ARFGEF family member 3)
- MAN1A1 (mannosidase alpha class 1A member 1)
- NEDD1 (NEDD1 gamma-tubulin ring complex targeting factor)
- SETD5 (SET domain containing 5)
- MTFR1 (mitochondrial fission regulator 1)
- PALS1 (protein associated with LIN7 1, MAGUK p55 family member)
- MED13 (mediator complex subunit 13)
- MEF2A (myocyte enhancer factor 2A)
- MEF2D (myocyte enhancer factor 2D)
- ZFHX3 (zinc finger homeobox 3)
- PRTG (protogenin)
- RNF44 (ring finger protein 44)
- APLP2 (amyloid beta precursor like protein 2)
- USP42 (ubiquitin specific peptidase 42)
- ZMYM1 (zinc finger MYM-type containing 1)
- TSC22D1 (TSC22 domain family member 1)
- PURB (purine rich element binding protein B)
- MIER3 (MIER family member 3)
- KLF3 (KLF transcription factor 3)
- AGO2 (argonaute RISC catalytic component 2)
- KMT2C (lysine methyltransferase 2C)
- HIPK1 (homeodomain interacting protein kinase 1)
- ADRB2 (adrenoceptor beta 2)
- RLF (RLF zinc finger)
- SAMD8 (sterile alpha motif domain containing 8)
- HECTD1 (HECT domain E3 ubiquitin protein ligase 1)
- SRSF1 (serine and arginine rich splicing factor 1)
- LDLRAD3 (low density lipoprotein receptor class A domain containing 3)
- DNAJB1 (DnaJ heat shock protein family (Hsp40) member B1)
- NIPBL (NIPBL cohesin loading factor)
- ZBED6 (zinc finger BED-type containing 6)
- CRKL (CRK like proto-oncogene, adaptor protein)
- INSIG1 (insulin induced gene 1)
- SYNCRIP (synaptotagmin binding cytoplasmic RNA interacting protein)
- PKN2 (protein kinase N2)
- PUM1 (pumilio RNA binding family member 1)
- SOCS6 (suppressor of cytokine signaling 6)
- TRIM23 (tripartite motif containing 23)
- ACSL3 (acyl-CoA synthetase long chain family member 3)
- NR2C2 (nuclear receptor subfamily 2 group C member 2)
- KAT6A (lysine acetyltransferase 6A)
- PRC1 (protein regulator of cytokinesis 1)
- ATP11B (ATPase phospholipid transporting 11B (putative))
- YTHDC1 (YTH N6-methyladenosine RNA binding protein C1)
- SRSF10 (serine and arginine rich splicing factor 10)
- ASAP2 (ArfGAP with SH3 domain, ankyrin repeat and PH domain 2)
- UBQLN1 (ubiquilin 1)
- VAPA (VAMP associated protein A)
- HIVEP2 (HIVEP zinc finger 2)
- HIPK3 (homeodomain interacting protein kinase 3)
- DCUN1D4 (defective in cullin neddylation 1 domain containing 4)
- SMS (spermine synthase)
- GXYLT1 (glucoside xylosyltransferase 1)
- RAD21 (RAD21 cohesin complex component)
- EPC2 (enhancer of polycomb 2)
- ZNF136 (zinc finger protein 136)
- SESN3 (sestrin 3)
- NCAM1 (neural cell adhesion molecule 1)
- BRWD3 (bromodomain and WD repeat domain containing 3)
- IRF2BP2 (interferon regulatory factor 2 binding protein 2)
- CREBL2 (cAMP responsive element binding protein like 2)
- KAT8 (lysine acetyltransferase 8)
- PPTC7 (protein phosphatase targeting COQ7)
- TOP1 (DNA topoisomerase I)
- RIOX1 (ribosomal oxygenase 1)
- COQ10B (coenzyme Q10B)
- UBE3A (ubiquitin protein ligase E3A)
- DYNC1LI2 (dynein cytoplasmic 1 light intermediate chain 2)
- FKBP1A (FKBP prolyl isomerase 1A)
- KANSL1 (KAT8 regulatory NSL complex subunit 1)
- AQR (aquarius intron-binding spliceosomal factor)
- BAZ1A (bromodomain adjacent to zinc finger domain 1A)
- TAOK1 (TAO kinase 1)
- MAP1B (microtubule associated protein 1B)
- HNRNPD (heterogeneous nuclear ribonucleoprotein D)
- ELF2 (E74 like ETS transcription factor 2)
- WAC (WW domain containing adaptor with coiled-coil)
- PDE3A (phosphodiesterase 3A)
- RHOA (ras homolog family member A)
- MORF4L2 (mortality factor 4 like 2)
- UBR5 (ubiquitin protein ligase E3 component n-recognin 5)
- MARCKS (myristoylated alanine rich protein kinase C substrate)
- SP1 (Sp1 transcription factor)
- ZNF207 (zinc finger protein 207)
- SQSTM1 (sequestosome 1)
- SPOPL (speckle type BTB/POZ protein like)
- SBNO1 (strawberry notch homolog 1)
- WTAP (WT1 associated protein)
- KBTBD6 (kelch repeat and BTB domain containing 6)
- TEAD1 (TEA domain transcription factor 1)
- SEC61A1 (SEC61 translocon subunit alpha 1)
- APPBP2 (amyloid beta precursor protein binding protein 2)
- XPO1 (exportin 1)
- GLG1 (golgi glycoprotein 1)
- ZNF451 (zinc finger protein 451)
- LIN54 (lin-54 DREAM MuvB core complex component)
- PAG1 (phosphoprotein membrane anchor with glycosphingolipid microdomains 1)
- SENP6 (SUMO specific peptidase 6)
- EP300 (EP300 lysine acetyltransferase)
- RSF1 (remodeling and spacing factor 1)
- RNF141 (ring finger protein 141)
- BPNT2 (3'(2'), 5'-bisphosphate nucleotidase 2)
- PPME1 (protein phosphatase methylesterase 1)
- TMED10 (transmembrane p24 trafficking protein 10)
- ITCH (itchy E3 ubiquitin protein ligase)
- SELENOT (selenoprotein T)
- EIF1 (eukaryotic translation initiation factor 1)
- TBL1XR1 (TBL1X/Y related 1)
- STARD7 (StAR related lipid transfer domain containing 7)
- ZMYM3 (zinc finger MYM-type containing 3)
- CACUL1 (CDK2 associated cullin domain 1)
- PTBP3 (polypyrimidine tract binding protein 3)
- KLF10 (KLF transcription factor 10)
- FBN1 (fibrillin 1)
- SLC38A1 (solute carrier family 38 member 1)
- RAB22A (RAB22A, member RAS oncogene family)
- DDX3Y (DEAD-box helicase 3 Y-linked)
- ATRX (ATRX chromatin remodeler)
- ARHGAP35 (Rho GTPase activating protein 35)

Targets supported by PAR-CLIP (521):
AAK1, ABCC4, ABHD12B, ABHD17B, ACBD3, ACTB, ADAR, ADIPOR2, AFDN, AGO3, AHDC1, AK4, ALCAM, ALDH7A1, ANKFY1, ANKRD12, ANKRD40, ANKRD44, ANKRD52, AP2B1, AP5B1, ARF4, ARID1A, ARPC5, ASB1,
ASB6, ASPH, ASPNAT, ATAD1, ATL2, ATOSA, ATP13A3, ATP1B1, ATP2A2, ATP5F1B, ATP5PB, ATP6V1G1, AUNIP, AUP1, B3GNT5, BBC3, BCAT2, BCL9, BCOR, BID, BNC2, BRCA1, BRD2, BRD3OS, BRMS1L,
BTBD3, C11orf58, C2orf69, CAB39, CALM2, CAMSAP1, CANX, CARS1, CASP7, CCDC127, CCND1, CCNT2, CCT5, CCT7, CD82, CDC25A, CDC25B, CDC42SE2, CDCA7, CDH1, CDK1, CEMIP2, CEP55, CEP78, CEP97,
CGN, CHCHD5, CHEK1, CHMP2B, CHMP3, CHST12, CIAO2A, CLOCK, CLSTN1, CLTC, CMTM6, CNOT9, COPE, COPZ1, COQ5, COX7A2, CPEB4, CRAT, CREB5, CRIM1, CRTC3, CSF2RB, CSNK1D, CSNK2A1, CSRNP2,
CTNNB1, CXCL8, CYRIB, DBR1, DCP2, DDA1, DDIT3, DDIT4, DDX17, DDX52, DEGS1, DENND4B, DEPDC5, DERL1, DHX8, DIDO1, DIPK2A, DLG5, DMPK, DPH6, DSG2, DSN1, DVL3, DYNLL2, EDEM1,
EDRF1, EEA1, EFCAB14, EFNA1, EGFR, EIF1AX, EIF3I, EIF4B, EMC8, EMP2, ENSA, ENSG00000254692, EPS8L2, ERGIC1, ERO1A, ERP29, ESCO1, ESS2, EXOC5, EXTL3, FAM193A, FAM76A, FBXO21, FLAD1, FLNB,
FLOT2, FNBP1L, FNTA, FOXO1, FPGT, FRS2, FSTL1, G2E3, G3BP1, GALNT2, GAN, GANAB, GIT1, GLI2, GLIPR1, GLO1, GLRX5, GPATCH8, GPR65, GTF2A1, GTF3C4, GTPBP4, GUK1, H4C3, HELLS,
HGS, HIC2, HIGD2A, HK2, HLA-A, HLA-F, HMGA2, HNRNPA2B1, HNRNPC, HNRNPR, HNRNPUL1, HOXA9, HSP90AA1, HSP90AB1, HSPA9, IARS1, IDE, IFFO2, IFRD2, IFT52, IGF2BP3, IL4R, IL7, IMPDH1, INTS15,
IPO9, IQGAP1, ITGA3, ITGB8, ITM2B, JADE1, KCMF1, KCTD2, KDELR2, KHDC4, KIF5B, KIRREL1, KLC2, KLF11, KMT2E, KNOP1, KNTC1, LARP1, LARP4, LDLRAP1, LEMD3, LIPG, LLPH, LPP, LRP1,
LRP5, LRRC20, LRRN1, LSM5, LYSMD2, MAGEA12, MAGOH, MAK16, MAP3K2, MAPK6, MARS1, MATR3, MCL1, MCM4, MCM7, MDM4, MECP2, MFN2, MGAT3, MGAT4B, MINK1, MKRN3, MLEC, MLLT1, MOB4,
MOSPD2, MRPL18, MRPL37, MRPL49, MRPS18B, MT-ND6, MT2A, MTARC1, MTHFD2, MTPN, MTX3, MYCBP2, MYH10, MYH9, MYL12B, MYNN, NAA50, NCAN, NCAPH, NCK1, NDUFA6, NDUFS6, NEMP1, NEU3, NFIX,
NFYB, NKRF, NKTR, NKX3-1, NMT1, NONO, NOP2, NPTX1, NQO2, NR6A1, NSD1, NSUN3, NUDT21, NUFIP2, NUP205, NUP58, NXF1, OGT, OSER1, OTUD4, OTUD7B, PABPC1, PACSIN3, PAK2, PANK1,
PANK3, PARD6B, PARP1, PBRM1, PCM1, PCMT1, PCNA, PCNP, PDLIM5, PDS5A, PDXK, PDZD8, PELI1, PFN2, PGD, PGM3, PI4KB, PIGO, PIGU, PIK3R3, PKIA, PLAGL2, PLAU, PLCG1, PLPP2,
PLS3, POGZ, POLK, PPFIA1, PPM1A, PPM1B, PPP1R15B, PPP6R1, PPT2, PRKAR2A, PRKCSH, PRPS1, PRPS1L1, PRRC1, PRRC2C, PSAP, PSMA7, PSMD3, PTBP1, PTCH1, PTGDS, PTPN3, PVR, RAB14, RAB18,
RAB35, RAB5IF, RAN, RAPGEF6, RASEF, RBAK, RBM25, RBM6, RCC1L, RDH11, REEP4, REEP5, RELA, RGS2, RHOU, RHPN2, RINT1, RMI2, RMND5A, RNF122, RNF135, RNF138, RNF182, RNF213, RNMT,
RPL15, RPL27, RPL35A, RPRD1B, RPS4Y1, RSAD2, RSRP1, RTCA, RTF1, RTN3, RUVBL1, SACK1H, SART3, SC5D, SCARB2, SCD, SDC3, SEC23A, SELENBP1, SENP3, SETD2, SHC1, SIAH1, SIAH2, SLBP,
SLC25A28, SLC25A5, SLC35F5, SLC38A2, SLC39A1, SLC6A8, SLC71A1, SMC1A, SMC4, SMCHD1, SMG7, SNHG32, SNRNP200, SNRNP40, SNTB2, SNU13, SOCS4, SOCS7, SOD2, SPECC1L, SPIN4, SPINT2, SPPL2A, SRP14, SRSF7,
SSBP1, SSR1, STAG2, STX3, SUPT16H, SURF4, SUZ12, SYPL1, SYVN1, TAB2, TALDO1, TBC1D14, TCF3, TCF7L2, TENT5A, TFG, TFRC, TGOLN2, THAP5, THRAP3, THUMPD2, TM2D3, TMCO1, TMED8, TMEM101,
TMEM138, TMEM209, TMEM245, TNPO3, TNS2, TOB1, TOB2, TOR3A, TPX2, TRAK1, TRIM11, TRIM25, TRMT10B, TTC14, TUT1, TXLNG, TXNL4A, TXNRD1, UBA3, UBA6, UBAP2, UBE2G1, UBE2K, UBE2Z, UBR4,
UBR7, UBXN2B, UGCG, UQCRB, USP1, USP22, USP36, VAC14, VCL, VKORC1, VPS36, VPS37A, VPS54, VTI1B, WASHC4, WDR1, WDR20, WDR44, WDR74, WDR82, WIPF2, WLS, WNK1, YWHAH, ZC3H4,
ZCCHC2, ZDHHC6, ZFP36L1, ZFX, ZMAT2, ZNF121, ZNF148, ZNF362, ZNF407, ZNF443, ZNF460, ZNF496, ZNF518A, ZNF527, ZNF618, ZNF638, ZNF639, ZNF652, ZNF800, ZNF844, ZYG11B

microRNA: hsa-let-7a-3p
